GO term: D-xylose 1-dehydrogenase (NADP+) activity
Species: Homo sapiens
Database: Gene Ontology annotations
Description: Catalysis of the reaction: D-xylose + NADP+ = D-xylono-1,5-lactone + H+ + NADPH.
Identifier: GO:0047837
Parent terms: is a oxidoreductase activity, acting on the CH-OH group of donors, NAD or NADP as acceptor
Aspect: molecular function
Evidence codes: IBA biological aspect of ancestor; IEA electronic annotation; ISS sequence or structural similarity

Genes annotated directly (1):
- DHDH (dihydrodiol dehydrogenase): enables, IEA; ISS; IBA
